rhizomelic chondrodysplasia punctata type 2
Caenorhabditis elegans, Alliance of Genome Resources disease annotations

A rhizomelic chondrodysplasia punctata that has material basis in autosomal recessive inheritance of homozygous or compound heterozygous mutation in the GNPAT gene on chromosome 1q42.2.

Identifier: DOID:0110852
Synonyms: Chondrodysplasia punctata, rhizomelic, due to DHAPAT deficiency; Chondrodysplasia Punctata, Rhizomelic, Due To Dihydroxyacetonephosphate Acyltransferase Deficiency; DHAPAT deficiency; Dihydroxyacetonephosphate acyltransferase deficiency; Glyceronephosphate acyltransferase deficiency; Glyceronephosphate O-Acyltransferase Deficiency
Parent terms: is a rhizomelic chondrodysplasia punctata
Evidence codes: IEA electronic annotation

Associated genes (1):
- acl-7 (Phospholipid/glycerol acyltransferase domain-containing protein): implicated via orthology, IEA based on GNPAT (Hsa), Gnpat (Mmu)
